Organism: Mus musculus
Source: Gene Ontology annotations
Aspect: molecular function
Evidence codes: IEA electronic annotation; ISO sequence orthology; ISS sequence or structural similarity

Genes annotated directly (1):
- Mapda: enables, ISS (has input N(6)-methyl-AMP(2-); has output IMP(2-); part of toxic metabolite repair); ISS (has input CHEBI:235457; has output IMP(2-); part of toxic metabolite repair); ISS (has input N(6)-(dimethylallyl)adenosine 5'-phosphate(2-); has output IMP(2-); part of toxic metabolite repair); ISS; 2 more

GO term: N6-methyl-AMP deaminase activity
Catalysis of the reaction: H+ + H2O + N6-methyl-AMP = IMP + methylamine. Can also use N6-methyl-dAMP as a substrate.
Identifier: GO:0062154
Synonyms: MAPDA; N6-mAMP deaminase activity; N6-methyl-AMP/dAMP aminohydrolase
Parent terms: is a deaminase activity
